Organism: Homo sapiens
Source: Probes & Drugs

Targets (8):
- ALDH1A1 (aldehyde dehydrogenase 1 family member A1): biochemical pActivity 4.45
- CYP3A4 (cytochrome P450 family 3 subfamily A member 4): biochemical pActivity 5.1
- HPGD (15-hydroxyprostaglandin dehydrogenase): biochemical pActivity 4.6
- HSD17B10 (hydroxysteroid 17-beta dehydrogenase 10): biochemical pActivity 5.1
- KDM4E (lysine demethylase 4E): biochemical pActivity 4.5
- MAPK1 (mitogen-activated protein kinase 1): biochemical pActivity 5.2
- RECQL (RecQ like helicase): biochemical pActivity 5.9
- SMN1 (survival of motor neuron 1, telomeric): biochemical pActivity 4.9

Compound: PD118915
